Alzheimer's disease 4
Danio rerio, Alliance of Genome Resources disease annotations

An Alzheimer's disease that has material basis in a mutation in the presenilin-2 gene (PSEN2) on chromosome 1q42.

Identifier: DOID:0110040
Synonyms: AD4; Alzheimer's disease 4, early onset; Alzheimer's disease type 4; Alzheimer disease 4; Alzheimer disease, familial, 4; Alzheimer disease, familial4
Parent terms: is a autosomal dominant disease; is a Alzheimer's disease
Evidence codes: IEA electronic annotation

Associated genes (3):
- appa (amyloid beta precursor protein a): implicated via orthology, IEA based on APP (Hsa)
- appb (amyloid beta precursor protein b): implicated via orthology, IEA based on APP (Hsa)
- psen2 (presenilin 2): implicated via orthology, IEA based on PSEN2 (Hsa)
